Structure: parasympathetic nerve
Species: Mus musculus
Database: Alliance of Genome Resources curated wild-type expression
Identifier: EMAPA:17271
Parent terms: is a autonomic nerve; part of parasympathetic nervous system
Child terms with annotated genes: vagal nerve trunk (22)
Aspect: anatomical structure

Genes expressed here (1):
- Dnajb5 (DnaJ heat shock protein family (Hsp40) member B5): (TS23, RNA in situ) PMID:21267068

Further genes annotated to more specific terms (21):
Alk, Avil, Blk, Cntn2, Cracd, Fgr, Fyn, Hck, Lck, Lyn, Map3k12, Mtus2, Nefh, Nefm, Nrp1, Pcgf1, Racgap1, Slk, Src, Tubb3, Yes1
